Organism: Homo sapiens
Source: Enrichr library DisGeNET
Set type: genes associated with a disease
Resource: https://www.disgenet.org

Genes (25):
- ABCB11 (ATP binding cassette subfamily B member 11)
- ABCC1 (ATP binding cassette subfamily C member 1 (ABCC1 blood group))
- ABCC2 (ATP binding cassette subfamily C member 2)
- ABCC6 (ATP binding cassette subfamily C member 6)
- ATP8B1 (ATPase phospholipid transporting 8B1)
- CARD9 (caspase recruitment domain family member 9)
- GLRX5 (glutaredoxin 5)
- IL12A (interleukin 12A)
- IL12RB1 (interleukin 12 receptor subunit beta 1)
- IRF5 (interferon regulatory factor 5)
- KLHL1 (kelch like family member 1)
- MARCKSL1 (MARCKS like 1)
- MMEL1 (membrane metalloendopeptidase like 1)
- POU2AF1 (POU class 2 homeobox associating factor 1)
- S100A12 (S100 calcium binding protein A12)
- SLC17A5 (solute carrier family 17 member 5)
- SLCO1B1 (solute carrier organic anion transporter family member 1B1)
- SLCO1B3 (solute carrier organic anion transporter family member 1B3)
- SPIB (Spi-B transcription factor)
- SYCE1L (synaptonemal complex central element protein 1 like)
- TNFSF15 (TNF superfamily member 15)
- TNPO3 (transportin 3)
- VIPAS39 (VPS33B interacting protein, apical-basolateral polarity regulator, spe-39 homolog)
- VPS33B (VPS33B late endosome and lysosome associated)
- WLS (Wnt ligand secretion mediator)

Gene list: Conjugated hyperbilirubinemia
